microRNA set: Mphosph9
Species: Mus musculus
Database: miEAA, miRTarBase mature

microRNAs (8):
mmu-miR-5101, mmu-miR-666-3p, mmu-miR-429-3p, mmu-miR-200c-3p, mmu-miR-374c-5p, mmu-miR-22-3p, mmu-miR-194-5p, mmu-miR-200b-3p
